# regulation of blood circulation

Organism: Homo sapiens
Source: Gene Ontology annotations
Aspect: biological process
Evidence codes: IEA electronic annotation

Any process that modulates the frequency, rate or extent of blood circulation.

Genes annotated directly (2):
- NOS1 (nitric oxide synthase 1): involved in, IEA
- TRPA1 (transient receptor potential cation channel subfamily A member 1): involved in, IEA

Further genes annotated to more specific terms (253):
SLC1A1 ATP2B3 CALM2 TAC1 KCNIP2 SUMO1 CYP2J2 SMAD7 HCN1 ADRA2A CASR PIK3CG BMPR2 SLC9A1 MIR19A ATP1A3 TACR1 CXADR RGS4 EHD3 AKAP9 DSP ADORA1 ATP2B2 ATP2A1
SCN3B GPD1L MIR200C CARTPT STUB1 FXYD1 DSC2 KCNA5 NPPA AGTR1 TH SRI TMEM65 HTR2A STC1 FKBP1B ATP1A1 CHGA ATP2A3 GJA1 CACNB2 MYH6 KCNQ1 SNTA1 TGFB2
CACNA2D1 TRPC1 NMU FGA ECE1 DMPK FAAH ANK2 ADRB2 PTPN1 MIR448 KCNH2 AVP PLN P2RX4 ADRA2B EDN2 TMEM161B KCNE5 CAV1 DMD ATP1B2 HRH2 ATP2B4 ATP1B1
ADRA2C SHOX2 RGS2 NOS1AP PKP2 UCN ADRB3 ZDHHC21 SLC8A1 TBX5 DOCK5 EDN3 SCN5A HSP90AA1 GLRX3 DLG1 KCNE1 ABL1 PDE4B MIR21 ACE KCND3 BMP10 FKBP1C SPTBN4
JPH4 EDNRA FKBP1A DSG2 KCNMB2 GHRL BIN1 APP JPH2 TRPM4 SCN2B HCN4 YWHAE KCNH6 ADRB1 MAP2K1 RNLS DES ADM2 CD38 TNNI3 ADM ASPH OXGR1 GLP1R
MIR208A CLIC2 ADM5 SVEP1 MC3R ITGB1 KCNJ2 S100A1 ADORA3 MIR1-1 SCN1B MYLK GJC1 CASQ2 FGG KCNN2 TNNT2 SRC CACNA1D CHRM2 MTNR1B CACNA1H TPM1 KCNJ3 PDE4D
CAV3 APELA SLC8A2 GSTO1 PER2 CALM1 KCNE2 F2R ISL1 CSRP3 HRH1 LEP MIR328 GRK2 OXT ADCY10 AGTR2 RNF207 TBX2 CACNA1G RANGRF MYH7B JPH1 GJD3 CAMK2D
HTR1A GSTM2 ADRA1A GJA5 FOXN4 CALM3 ATP2A2 MIR26A1 EDN1 TBXA2R FGB TMIGD3 SPX RYR2 TBXAS1 TNF ADRA1B ITGA9 SLC8A3 CTNNA3 CELF2 MYH7 APLN MMP2 AGT
DOCK4 NKX2-5 KCNE4 ADRA1D HRC ATP1A2 HSPB7 OXTR POPDC2 AVPR2 PRKACA JPH3 ZC3H12A BDKRB2 GSK3A SCN10A JUP GATA4 EDNRB TRDN SLC4A3 MIR133A1 TACR3 MIR92A1 SCN4B
MYL2 CACNA1C HCN3 ITGA4 TNNI3K DRD2 MYL4 AVPR1B ABCC9 MIR30E MYBPC3 MYL3 AGER NPFF FGF13 CALHM5 GCH1 CORIN KCNE3 KCNJ5 ACE2 AVPR1A KCNJ12 KCNMB4 ATP2B1
SMTNL1 KCND2 KCNIP1

Identifier: GO:1903522
Parent terms: is a regulation of system process
Regulates: regulates blood circulation
Child terms with annotated genes: regulation of heart contraction (204); regulation of vasoconstriction (61); negative regulation of blood circulation (24); positive regulation of blood circulation (37); regulation of gastric mucosal blood circulation (1)
